Organism: Homo sapiens
Source: Harmonizome dataset CTD Gene-Disease Associations
Set type: disease
Association: gene-disease associations by manual literature curation
Measurement: association by literature curation

Genes (120):
- GDF15 (growth differentiation factor 15)
- ERBB2 (erb-b2 receptor tyrosine kinase 2)
- APC (APC regulator of Wnt signaling pathway)
- HIC1 (HIC ZBTB transcriptional repressor 1)
- DPYD (dihydropyrimidine dehydrogenase)
- TYMS (thymidylate synthetase)
- PCNA (proliferating cell nuclear antigen)
- H2AX (H2A.X variant histone)
- CASP3 (caspase 3)
- PTGS2 (prostaglandin-endoperoxide synthase 2)
- TP53 (tumor protein p53)
- CCNA2 (cyclin A2)
- CDK2 (cyclin dependent kinase 2)
- CDKN1A (cyclin dependent kinase inhibitor 1A)
- CASP8 (caspase 8)
- DDIT3 (DNA damage inducible transcript 3)
- CDK1 (cyclin dependent kinase 1)
- BIRC5 (baculoviral IAP repeat containing 5)
- VEGFA (vascular endothelial growth factor A)
- CDKN1B (cyclin dependent kinase inhibitor 1B)
- TYMP (thymidine phosphorylase)
- ABCG2 (ATP binding cassette subfamily G member 2 (JR blood group))
- SPIB (Spi-B transcription factor)
- BCL2 (BCL2 apoptosis regulator)
- TCF7L2 (transcription factor 7 like 2)
- RELA (RELA proto-oncogene, NF-kB subunit)
- ABCC1 (ATP binding cassette subfamily C member 1 (ABCC1 blood group))
- ARL6IP5 (ARF like GTPase 6 interacting protein 5)
- JUN (Jun proto-oncogene, AP-1 transcription factor subunit)
- CCND1 (cyclin D1)
- SLC2A1 (solute carrier family 2 member 1)
- CDKN2A (cyclin dependent kinase inhibitor 2A)
- MAPK1 (mitogen-activated protein kinase 1)
- BAX (BCL2 associated X, apoptosis regulator)
- CCNB1 (cyclin B1)
- GSTP1 (glutathione S-transferase pi 1)
- FGF2 (fibroblast growth factor 2)
- RB1 (RB transcriptional corepressor 1)
- HRAS (HRas proto-oncogene, GTPase)
- MCL1 (MCL1 apoptosis regulator, BCL2 family member)
- ABCB1 (ATP binding cassette subfamily B member 1)
- XIAP (X-linked inhibitor of apoptosis)
- XRCC5 (X-ray repair cross complementing 5)
- TNFSF10 (TNF superfamily member 10)
- CCND3 (cyclin D3)
- NQO1 (NAD(P)H quinone dehydrogenase 1)
- PPARG (peroxisome proliferator activated receptor gamma)
- ATF3 (activating transcription factor 3)
- CHEK1 (checkpoint kinase 1)
- SP1 (Sp1 transcription factor)
- XRCC1 (X-ray repair cross complementing 1)
- XRCC4 (X-ray repair cross complementing 4)
- MAPK3 (mitogen-activated protein kinase 3)
- SAT1 (spermidine/spermine N1-acetyltransferase 1)
- SOD2 (superoxide dismutase 2)
- TNFRSF10B (TNF receptor superfamily member 10b)
- PARP1 (poly(ADP-ribose) polymerase 1)
- CTNNB1 (catenin beta 1)
- NFKB1 (nuclear factor kappa B subunit 1)
- H4C3 (H4 clustered histone 3)
- BCL2L1 (BCL2 like 1)
- LGALS8 (galectin 8)
- COL1A1 (collagen type I alpha 1 chain)
- FAS (Fas cell surface death receptor)
- MDM2 (MDM2 proto-oncogene)
- TNF (tumor necrosis factor)
- THBS1 (thrombospondin 1)
- BID (BH3 interacting domain death agonist)
- MAP2K2 (mitogen-activated protein kinase kinase 2)
- CFLAR (CASP8 and FADD like apoptosis regulator)
- SERPINE2 (serpin family E member 2)
- TXNRD1 (thioredoxin reductase 1)
- CANX (calnexin)
- AKAP12 (A-kinase anchoring protein 12)
- CXCR4 (C-X-C motif chemokine receptor 4)
- PPP3CA (protein phosphatase 3 catalytic subunit alpha)
- TRIB3 (tribbles pseudokinase 3)
- SLC29A1 (solute carrier family 29 member 1 (Augustine blood group))
- MGMT (O-6-methylguanine-DNA methyltransferase)
- PRC1 (protein regulator of cytokinesis 1)
- RGS4 (regulator of G protein signaling 4)
- CAV1 (caveolin 1)
- CD44 (CD44 molecule (IN blood group))
- GSK3B (glycogen synthase kinase 3 beta)
- IFNG (interferon gamma)
- S100A10 (S100 calcium binding protein A10)
- SQSTM1 (sequestosome 1)
- COL1A2 (collagen type I alpha 2 chain)
- AKT1 (AKT serine/threonine kinase 1)
- PRKCD (protein kinase C delta)
- HNRNPD (heterogeneous nuclear ribonucleoprotein D)
- IGFBP4 (insulin like growth factor binding protein 4)
- CASP9 (caspase 9)
- GADD45A (growth arrest and DNA damage inducible alpha)
- CKS2 (CDC28 protein kinase regulatory subunit 2)
- CYP3A4 (cytochrome P450 family 3 subfamily A member 4)
- SERPINH1 (serpin family H member 1)
- MSH2 (mutS homolog 2)
- CCL2 (C-C motif chemokine ligand 2)
- PTGES (prostaglandin E synthase)
- NFE2L2 (NFE2 like bZIP transcription factor 2)
- ACO2 (aconitase 2)
- CXCL8 (C-X-C motif chemokine ligand 8)
- FUCA1 (alpha-L-fucosidase 1)
- ABCC2 (ATP binding cassette subfamily C member 2)
- AARS1 (alanyl-tRNA synthetase 1)
- SEC31A (SEC31 homolog A, COPII component)
- CDKN3 (cyclin dependent kinase inhibitor 3)
- MMP9 (matrix metallopeptidase 9)
- IL1B (interleukin 1 beta)
- JUNB (JunB proto-oncogene, AP-1 transcription factor subunit)
- ALB (albumin)
- HES1 (hes family bHLH transcription factor 1)
- KLF4 (KLF transcription factor 4)
- GAPDH (glyceraldehyde-3-phosphate dehydrogenase)
- TOP2A (DNA topoisomerase II alpha)
- PTEN (phosphatase and tensin homolog)
- ERCC1 (ERCC excision repair 1, endonuclease non-catalytic subunit)
- IL18 (interleukin 18)
- PLAT (plasminogen activator, tissue type)

Set: Gastrointestinal Neoplasms
Link: http://ctdbase.org/detail.go?type=disease&acc=MESH:D005770
